Organism: Homo sapiens
Source: GenCC gene-disease validity submissions

Genes (1):
- ESCO2 (establishment of sister chromatid cohesion N-acetyltransferase 2): strong (autosomal recessive, Ambry Genetics); supportive (autosomal recessive, Orphanet) PMID:20301332

Disease: Roberts syndrome
Identifier: MONDO:0009997
